# WAY-302057

Organism: Homo sapiens
Source: Probes & Drugs

Targets (22):
- ALDH1A1 (aldehyde dehydrogenase 1 family member A1): biochemical pActivity 5.7
- ALOX12 (arachidonate 12-lipoxygenase, 12S type): biochemical pActivity 4.9
- BCL2A1 (BCL2 related protein A1): biochemical pActivity 5.31
- BID (BH3 interacting domain death agonist): biochemical pActivity 5.5
- BLM (BLM RecQ like helicase): biochemical pActivity 4.85
- FBXO3 (F-box protein 3): biochemical pActivity 5.55
- FFP: biochemical pActivity 5.05
- HPGD (15-hydroxyprostaglandin dehydrogenase): biochemical pActivity 4.6
- KDM4E (lysine demethylase 4E): biochemical pActivity 4.8
- KMT2A (lysine methyltransferase 2A): biochemical pActivity 4.72
- L3MBTL1 (L3MBTL histone methyl-lysine binding protein 1): biochemical pActivity 5.4
- M1AAP: biochemical pActivity 4.01
- MAPT (microtubule associated protein tau): biochemical pActivity 5.05
- MCL1 (MCL1 apoptosis regulator, BCL2 family member): biochemical pActivity 5.5
- MEN1 (menin 1): biochemical pActivity 4.72
- NR4A1 (nuclear receptor subfamily 4 group A member 1): biochemical pActivity 4.81
- PKM (pyruvate kinase M1/2): biochemical pActivity 4.65
- PTPN11 (protein tyrosine phosphatase non-receptor type 11): biochemical pActivity 4.65
- RECQL (RecQ like helicase): biochemical pActivity 5.0
- TDP1 (tyrosyl-DNA phosphodiesterase 1): biochemical pActivity 5.95
- TGR: biochemical pActivity 5.75
- THRB (thyroid hormone receptor beta): biochemical pActivity 4.35
